GO term: brain-derived neurotrophic factor binding
Species: Rattus norvegicus
Database: Gene Ontology annotations
Description: Binding to brain-derived neurotrophic factor.
Identifier: GO:0048403
Synonyms: BDNF binding
Parent terms: is a neurotrophin binding
Aspect: molecular function
Evidence codes: IBA biological aspect of ancestor; IDA direct assay; IEA electronic annotation; IMP mutant phenotype; ISO sequence orthology

Genes annotated directly (5):
- A2m (alpha-2-macroglobulin): enables, IDA PMID:11813239; IEA
- Fstl4 (follistatin-like 4): enables, ISO
- Hap1 (huntingtin-associated protein 1): enables, IDA PMID:19996106; IDA PMID:21357693
- Ntrk2 (neurotrophic receptor tyrosine kinase 2): enables, IDA PMID:1645620; IDA PMID:16477614; IMP PMID:16983663; IBA; 2 more
- Pzp2 (PZP alpha-2-macroglobulin like 2): enables, IDA PMID:11813239; IEA
